GO term: spindle localization
Species: Rattus norvegicus
Database: Gene Ontology annotations
Description: Any process in which is the spindle is transported to, and/or maintained in, a specific location.
Identifier: GO:0051653
Synonyms: establishment and maintenance of spindle localization; spindle localisation
Parent terms: is a cell cycle process; is a organelle localization
Child terms with annotated genes: establishment of spindle localization (55)
Aspect: biological process
Evidence codes: IEA electronic annotation; ISO sequence orthology

Genes annotated directly (6):
- Actr2 (actin related protein 2): acts upstream of or within, ISO
- Rhoa (ras homolog family member A): involved in, ISO
- Aspm (assembly factor for spindle microtubules): involved in, IEA; ISO
- Kash5 (KASH domain containing 5): involved in, ISO
- Actr3 (actin related protein 3): acts upstream of or within, ISO
- Wasl (WASP like actin nucleation promoting factor): acts upstream of or within, ISO

Further genes annotated to more specific terms (55):
- Arhgef2 (Rho/Rac guanine nucleotide exchange factor 2)
- Bccip (BRCA2 and CDKN1A interacting protein)
- Ccdc66 (coiled-coil domain containing 66)
- Cdk5rap2 (CDK5 regulatory subunit associated protein 2)
- Cenpa (centromere protein A)
- Cfl1 (cofilin 1)
- Clasp1 (cytoplasmic linker associated protein 1)
- Clasp2 (cytoplasmic linker associated protein 2)
- Dctn1 (dynactin subunit 1)
- Dync1h1 (dynein cytoplasmic 1 heavy chain 1)
- Dynlt1 (dynein light chain Tctex-type 1)
- Enkd1 (enkurin domain containing 1)
- Fgf10 (fibroblast growth factor 10)
- Fmn2 (formin 2)
- Gja1 (gap junction protein, alpha 1)
- Gpsm1 (G-protein signaling modulator 1)
- Gpsm2 (G-protein signaling modulator 2)
- Hdac3 (histone deacetylase 3)
- Htt (huntingtin)
- Inppl1 (inositol polyphosphate phosphatase-like 1)
- Itgb1 (integrin subunit beta 1)
- Kat5 (lysine acetyltransferase 5)
- Kpnb1 (karyopherin subunit beta 1)
- Llgl1 (LLGL scribble cell polarity complex component 1)
- Map4 (microtubule-associated protein 4)
- Mapre1 (microtubule-associated protein, RP/EB family, member 1)
- Mcph1 (microcephalin 1)
- Misp (mitotic spindle positioning)
- Mos (MOS proto-oncogene, serine/threonine kinase)
- Myh9 (myosin, heavy chain 9)
- Ndc80 (NDC80 kinetochore complex component)
- Nde1 (nudE neurodevelopment protein 1)
- Ndel1 (nudE neurodevelopment protein 1-like 1)
- Nlrp5 (NLR family, pyrin domain containing 5)
- Nsfl1c (NSFL1 cofactor)
- Numa1 (nuclear mitotic apparatus protein 1)
- Nusap1 (nucleolar and spindle associated protein 1)
- Ooep (oocyte expressed protein)
- Pafah1b1 (platelet-activating factor acetylhydrolase 1b, regulatory subunit 1)
- Pax6 (paired box 6)
- Pkhd1 (PKHD1 ciliary IPT domain containing fibrocystin/polyductin)
- Sapcd2 (suppressor APC domain containing 2)
- Ska1 (spindle and kinetochore associated complex subunit 1)
- Ska2 (spindle and kinetochore associated complex subunit 2)
- Ska3 (spindle and kinetochore associated complex subunit 3)
- Spag5 (sperm associated antigen 5)
- Spdl1 (spindle apparatus coiled-coil protein 1)
- Spire1 (spire-type actin nucleation factor 1)
- Spire2 (spire-type actin nucleation factor 2)
- Spry1 (sprouty RTK signaling antagonist 1)
- Spry2 (sprouty RTK signaling antagonist 2)
- Tle6 (TLE family member 6, subcortical maternal complex member)
- Ubxn2b (UBX domain protein 2B)
- Zbed3 (zinc finger, BED-type containing 3)
- Zw10 (zw10 kinetochore protein)
